GO term: sphingolipid metabolic process
Species: Schizosaccharomyces pombe
Database: Gene Ontology annotations
Description: The chemical reactions and pathways involving sphingolipids, any of a class of lipids containing the long-chain amine diol sphingosine or a closely related base (a sphingoid).
Identifier: GO:0006665
Synonyms: sphingolipid metabolism
Parent terms: is a lipid metabolic process
Child terms with annotated genes: ceramide metabolic process (8); inositol phosphoceramide metabolic process (8); glycosphingolipid metabolic process (8); sphingolipid biosynthetic process (28); sphingolipid catabolic process (2); sphingoid metabolic process (9)
Aspect: biological process
Evidence codes: IBA biological aspect of ancestor; IEA electronic annotation

Genes annotated directly (1):
- tsc13 (enoyl reductase): involved in, IBA

Genes annotated directly: involved in, IEA (5):
- css1 (inositol phosphosphingolipid phospholipase C Css1)
- dsd1 (dihydroceramide delta-4 desaturase)
- lcb1 (serine palmitoyl transferase A subunit)
- lcb2 (serine palmitoyltransferase Lcb2)
- SPOM_SPCC1450.15 (pig-F/3-ketosphinganine reductase fusion protein)

Further genes annotated to more specific terms (24):
aur1, elo1, elo2, ifa38, imt1, imt2, imt3, kei1, lac1, lag1, lcb4, mpo1, orm1, phs1, pvg2, sac11, sac12, scs7, sgp1, SPOM_SPAPB1A10.07C, sur2, svf1, svf2, tsc3
